CTBP1 (Homo sapiens): relations recorded in curated interaction databases (part 1 of 2)

CTBP1 interacts with ABCB1 (BioGRID) [PMID 36688959]; ABLIM1 (IntAct) [PMID 31041561]; ACE2 (BioGRID) [PMID 34709727]; ACIN1 (IntAct) [PMID 31041561]; ACTB (IntAct) [PMID 31041561]; ACTBL2 (IntAct) [PMID 31041561]; ACTC1 (IntAct) [PMID 31041561]; ACTG1 (IntAct) [PMID 31041561]; ACTL6B (BioGRID/HPRD) [PMID 12565893]; ACTN1 (IntAct) [PMID 31041561]; ACTN4 (IntAct) [PMID 31041561]; ACTR2 (IntAct) [PMID 31041561]; ACTR3 (IntAct) [PMID 31041561]; ADSS2 (BioGRID) [PMID 26344197]; AFAP1 (IntAct) [PMID 31041561]; AFAP1L1 (IntAct) [PMID 31041561]; AGTRAP (IntAct) [PMID 31041561]; AHNAK (IntAct) [PMID 31041561]; AIF1L (IntAct) [PMID 31041561]; AKAP9 (BioGRID) [PMID 30217970]; AKT1 (BioGRID) [PMID 20361981]; ALB (IntAct) [PMID 35016035]; ALYREF (IntAct) [PMID 31041561]; AMPD2 (IntAct/BioGRID) [PMID 26186194, 35016035, 36688959]; ANAPC2 (BioGRID) [PMID 36688959].
CTBP1 interacts with ANKFY1 (BioGRID) [PMID 36688959]; ANXA1 (IntAct) [PMID 31041561]; ANXA2 (IntAct) [PMID 31041561]; AP2A1 (IntAct) [PMID 31041561]; AP2B1 (IntAct) [PMID 31041561]; APBB1 (IntAct) [PMID 24284412]; APC (BIND/IntAct/BioGRID/HPRD) [PMID 15525529, 16510875, 26186194, 26496610, 28514442, 31041561 and 2 more]; AR (BioGRID) [PMID 34585037, 35785414]; ARF5 (BioGRID) [PMID 35831314, 35844135]; ARNT2 (IntAct/BioGRID) [PMID 24722188]; ARPC1A (IntAct) [PMID 31041561]; ARPC1B (IntAct) [PMID 31041561]; ARPC2 (IntAct) [PMID 31041561]; ARPC3 (IntAct) [PMID 31041561]; ARPC4 (IntAct) [PMID 31041561]; ARPC5 (IntAct) [PMID 31041561]; ARPC5L (IntAct) [PMID 31041561]; ASPH (IntAct) [PMID 31041561]; ATIC (BioGRID) [PMID 26344197]; ATP1A1 (IntAct) [PMID 31041561]; ATP1B3 (IntAct) [PMID 31041561]; ATP5F1B (IntAct) [PMID 31041561]; ATP6V0C (IntAct) [PMID 31041561]; ATXN1L (BioGRID) [PMID 16713569]; B2M (IntAct) [PMID 31041561].
CTBP1 interacts with BAG2 (IntAct) [PMID 31041561]; BAG3 (BioGRID) [PMID 23824909]; BAG6 (BioGRID) [PMID 36688959]; BCAS3 (IntAct/BioGRID) [PMID 25416956]; BCAS4 (BioGRID) [PMID 25416956]; BCL3 (BioGRID) [PMID 20547759, 20800578]; BCL6 (BioGRID) [PMID 18212045]; BCLAF1 (IntAct) [PMID 31041561]; BCOR (IntAct/BioGRID) [PMID 26186194, 28514442, 33961781, 35016035]; BCORL1 (IntAct/BioGRID) [PMID 17379597, 26186194, 28514442, 33961781, 35016035]; BMPR2 (HPRD) [PMID 15188402]; BOLA2 (IntAct) [PMID 31041561]; BOLA2B (IntAct) [PMID 31041561]; BRCA1 (DIP/BioGRID/HPRD) [PMID 10196224, 11751867, 21102443, 31636387]; BRD4 (BioGRID) [PMID 35987950]; BRIX1 (IntAct) [PMID 31041561]; BSG (IntAct/BioGRID) [PMID 31041561, 34709727]; C15orf39 (IntAct/BioGRID) [PMID 26186194, 28514442, 33961781, 35016035]; CADPS2 (IntAct) [PMID 31041561]; CALD1 (IntAct) [PMID 31041561]; CALM1 (IntAct/BioGRID) [PMID 31041561, 36688959]; CALM2 (IntAct/BioGRID) [PMID 31041561, 36688959]; CALM3 (BioGRID) [PMID 36688959]; CAMK2D (IntAct) [PMID 31041561]; CAMK2G (IntAct) [PMID 31041561].
CTBP1 interacts with CANX (IntAct) [PMID 31041561]; CAPRIN1 (IntAct) [PMID 31041561]; CAPZA1 (IntAct) [PMID 31041561]; CAPZA2 (IntAct) [PMID 31041561]; CAPZB (IntAct) [PMID 31041561]; CARM1 (BioGRID) [PMID 26344197]; CASP7 (IntAct/BioGRID) [PMID 30833792]; CAV1 (IntAct) [PMID 31041561]; CAVIN1 (IntAct) [PMID 31041561]; CBX1 (IntAct) [PMID 31041561]; CBX3 (IntAct) [PMID 31041561]; CBX4 (BIND/IntAct/BioGRID/HPRD) [PMID 9858600, 11583618, 12679040, 12829790, 15592428, 20098713 and 4 more]; CCAR1 (IntAct) [PMID 31041561]; CCDC9 (BioGRID) [PMID 34133714]; CCND1 (BioGRID) [PMID 35831314]; CCND3 (IntAct) [PMID 27107012]; CCNF (BioGRID) [PMID 36114006]; CCT5 (IntAct) [PMID 31041561]; CD274 (BioGRID) [PMID 32941674]; CD44 (IntAct) [PMID 31041561]; CD59 (IntAct) [PMID 31041561]; CD81 (IntAct) [PMID 31041561]; CDC20 (BioGRID) [PMID 36688959]; CDC23 (IntAct/BioGRID) [PMID 24722188]; CDC42 (IntAct) [PMID 31041561].
CTBP1 interacts with CDKN2D (IntAct/BioGRID) [PMID 27107012]; CDYL (BioGRID) [PMID 17967884]; CEP68 (IntAct/BioGRID) [PMID 24722188, 25416956]; CEP76 (IntAct) [PMID 35016035]; CFTR (IntAct) [PMID 36012204]; CHD3 (IntAct/BioGRID) [PMID 21900206]; CHD4 (IntAct/BioGRID) [PMID 24981860, 28514442, 31041561]; CHEK2 (BioGRID) [PMID 36688959]; CHERP (IntAct) [PMID 31041561]; CIAO1 (BioGRID) [PMID 36688959]; CIC (BioGRID) [PMID 29844126]; CKAP4 (IntAct) [PMID 31041561]; CKAP5 (IntAct) [PMID 31041561]; CLDN7 (BioGRID) [PMID 36688959]; CLNS1A (IntAct) [PMID 31041561]; CLTC (IntAct) [PMID 31041561]; CNN3 (IntAct) [PMID 31041561]; COL11A1 (IntAct) [PMID 31041561]; COMMD1 (IntAct) [PMID 31041561]; COPRS (IntAct) [PMID 31041561]; CORO1C (IntAct) [PMID 31041561]; CORO2B (IntAct) [PMID 31041561]; CPSF7 (BioGRID) [PMID 34133714]; CREB5 (BioGRID) [PMID 35271311]; CREBBP (BIND/IntAct/BioGRID/HPRD) [PMID 15834423, 16122695, 34147029, 35016035].
CTBP1 interacts with CRY2 (IntAct/BioGRID) [PMID 25416956, 31515488]; CRYAB (IntAct) [PMID 31041561]; CRYBG1 (IntAct) [PMID 31041561]; CSNK2A1 (BioGRID) [PMID 35271311]; CSNK2A2 (BioGRID) [PMID 35271311]; CSNK2B (IntAct/BioGRID) [PMID 31041561, 35271311]; CTBP2 (IntAct/DIP/BioGRID/HPRD) [PMID 9858600, 16702210, 21988832, 24722188, 25228645, 25416956 and 16 more]; CTH (BioGRID) [PMID 26344197]; CTNNA1 (IntAct/BioGRID) [PMID 21900206]; CTNNB1 (IntAct/BioGRID) [PMID 15525529, 24469828, 31041561]; CTSA (IntAct) [PMID 31041561]; CTSD (IntAct) [PMID 31041561]; CTTN (IntAct) [PMID 31041561]; CUL3 (BioGRID) [PMID 35563538]; CUL4A (BioGRID) [PMID 30945288]; CUL4B (BioGRID) [PMID 30945288, 34026424]; CYB5R3 (IntAct) [PMID 31041561]; DAPK3 (IntAct) [PMID 31041561]; DBN1 (IntAct) [PMID 31041561]; DCAF11 (BioGRID) [PMID 28446751]; DCAF6 (BioGRID) [PMID 36688959]; DCAF7 (IntAct) [PMID 35016035]; DDX18 (IntAct) [PMID 31041561]; DDX20 (IntAct) [PMID 31041561]; DDX21 (IntAct) [PMID 31041561].
CTBP1 interacts with DDX3Y (IntAct) [PMID 31041561]; DDX5 (IntAct) [PMID 31041561]; DDX50 (IntAct) [PMID 31041561]; DGCR6 (IntAct/BioGRID) [PMID 24722188]; DHCR24 (IntAct) [PMID 31041561]; DHX9 (IntAct) [PMID 31041561]; DIXDC1 (IntAct) [PMID 31041561]; DKC1 (IntAct) [PMID 31041561]; DMRTB1 (IntAct/BioGRID) [PMID 25416956, 26871637, 30217970, 33961781, 34133714]; DNAJA2 (IntAct) [PMID 31041561]; DNAJC13 (IntAct) [PMID 31041561]; DNMT1 (BioGRID) [PMID 17972916]; DOCK7 (IntAct) [PMID 31041561]; DOK4 (BioGRID) [PMID 33961781]; DSG1 (IntAct) [PMID 31041561]; DST (IntAct) [PMID 31041561]; DTX2 (BioGRID) [PMID 35198878]; DUT (BioGRID) [PMID 26344197]; DVL1 (BioGRID) [PMID 36688959]; DVL3 (BioGRID) [PMID 36688959]; DYRK1A (IntAct/BioGRID) [PMID 26186194, 35016035]; DYRK1B (IntAct/BioGRID) [PMID 32707033]; E2F4 (BioGRID) [PMID 21102443]; E2F7 (IntAct/BioGRID) [PMID 26186194, 31041561, 35016035]; EBP (IntAct) [PMID 31041561].
CTBP1 interacts with ECHS1 (BioGRID) [PMID 26344197]; ECT2 (BioGRID) [PMID 22990118]; EEF1A1 (IntAct) [PMID 31041561]; EEF1A1P5 (IntAct) [PMID 31041561]; EEF1AKMT2 (BioGRID) [PMID 35831314]; EEF1D (HPRD) [PMID 10567582]; EFHD1 (IntAct) [PMID 31041561]; EFHD2 (IntAct) [PMID 31041561]; EGFR (BioGRID) [PMID 24797263]; EGLN3 (BioGRID) [PMID 26972000]; EHD4 (BioGRID) [PMID 35831314]; EHMT1 (IntAct/BioGRID/HPRD) [PMID 12700765, 16702210, 26186194, 28514442, 31041561, 33961781]; EHMT2 (IntAct/BioGRID/HPRD) [PMID 16702210, 17967884, 26186194, 28514442, 31041561, 33961781]; EIF4B (IntAct) [PMID 31041561]; EIF4ENIF1 (IntAct/BioGRID) [PMID 27173435]; ELAC2 (HPRD) [PMID 9858600]; ELAVL1 (BioGRID) [PMID 19322201]; ELK3 (IntAct/BioGRID/HPRD) [PMID 10369679, 35140242]; ELOB (IntAct) [PMID 31041561]; ENO1 (IntAct) [PMID 31041561]; EP300 (BIND/IntAct/BioGRID/HPRD) [PMID 15834423, 16122695, 21102443, 35016035, 36688959]; EP400 (IntAct) [PMID 35016035]; ERGIC1 (IntAct) [PMID 31041561]; ERH (IntAct) [PMID 31041561]; ESR1 (IntAct/BioGRID) [PMID 23403292, 31527615].
CTBP1 interacts with ESR2 (BioGRID) [PMID 29509190]; ETV6 (IntAct) [PMID 31041561]; EWSR1 (BioGRID) [PMID 36688959]; EXD2 (DIP) [PMID 26807646]; EXO1 (DIP) [PMID 26807646]; EZH2 (IntAct/BioGRID) [PMID 27634302, 31041561]; FANCA (BioGRID) [PMID 23303816, 24469828]; FANCC (BioGRID) [PMID 23303816, 24469828, 24676280, 36688959]; FANCD2 (BioGRID) [PMID 23303816]; FANCE (BioGRID) [PMID 23303816]; FANCF (BioGRID) [PMID 23303816]; FANCG (BioGRID) [PMID 23303816]; FANCL (BioGRID) [PMID 23303816]; FBF1 (IntAct/BioGRID) [PMID 26638075]; FBL (IntAct) [PMID 31041561]; FBRS (IntAct) [PMID 35016035]; FBRSL1 (IntAct) [PMID 35016035]; FBXL19 (IntAct/BioGRID) [PMID 24981860]; FBXO11 (IntAct/BioGRID) [PMID 26186194, 28514442, 31365872, 33961781]; FBXO32 (BioGRID) [PMID 29142217]; FHOD3 (IntAct) [PMID 31041561]; FKBP1A (BioGRID) [PMID 26344197]; FLII (IntAct) [PMID 31041561]; FLNA (IntAct) [PMID 31041561]; FLNB (IntAct) [PMID 31041561].
CTBP1 interacts with FMR1 (IntAct) [PMID 31041561]; FOXC1 (BioGRID) [PMID 34551306]; FOXK1 (BioGRID) [PMID 26186194]; FOXK2 (IntAct) [PMID 35016035]; FOXO3 (BioGRID) [PMID 36688959]; FOXP1 (IntAct/BioGRID/HPRD) [PMID 14701752, 31041561]; FOXP2 (IntAct/BioGRID) [PMID 14701752, 21653829, 24722188, 25416956, 27107012]; FUNDC1 (IntAct/BioGRID) [PMID 24722188]; FURIN (BioGRID) [PMID 34709727]; FXR1 (IntAct) [PMID 31041561]; G3BP2 (IntAct) [PMID 31041561]; G6PC3 (IntAct) [PMID 31041561]; GAPDH (IntAct/BioGRID) [PMID 26344197, 31041561]; GAR1 (IntAct) [PMID 31041561]; GATAD2A (IntAct) [PMID 35016035]; GEMIN2 (IntAct) [PMID 31041561]; GEMIN4 (IntAct) [PMID 31041561]; GEMIN7 (IntAct) [PMID 31041561]; GFAP (IntAct) [PMID 31041561]; GINS2 (BioGRID) [PMID 36688959]; GLB1 (IntAct) [PMID 31041561]; GLIS2 (IntAct) [PMID 31041561]; GNAI2 (IntAct) [PMID 31041561]; GNB1 (IntAct) [PMID 31041561]; GNB2 (IntAct) [PMID 31041561].
CTBP1 interacts with GNB5 (BioGRID) [PMID 36688959]; GNL3L (BioGRID) [PMID 34133714]; GPR179 (IntAct) [PMID 31041561]; GRHL1 (IntAct) [PMID 35013237]; GSN (IntAct) [PMID 31041561]; GTF2B (BioGRID) [PMID 11959865]; GUCA1B (BioGRID) [PMID 36688959]; H1-3 (IntAct) [PMID 31041561]; H2AC18 (IntAct) [PMID 31041561]; H2AC19 (IntAct) [PMID 31041561]; H2AC7 (IntAct) [PMID 31041561]; H2AX (IntAct/BioGRID) [PMID 31041561, 34133714]; H2AZ2 (IntAct) [PMID 31041561]; H2BC13 (BioGRID) [PMID 36688959]; H2BC20P (IntAct) [PMID 31041561]; H2BC21 (BioGRID) [PMID 35271311]; H2BC3 (IntAct) [PMID 31041561]; H3-3A (IntAct) [PMID 31041561]; H3-3B (IntAct) [PMID 31041561]; H3-4 (BioGRID) [PMID 12700765]; H3C1 (IntAct) [PMID 31041561]; H3C10 (IntAct) [PMID 31041561]; H3C11 (IntAct) [PMID 31041561]; H3C12 (IntAct) [PMID 31041561]; H3C13 (IntAct) [PMID 31041561].
CTBP1 interacts with H3C14 (IntAct) [PMID 31041561]; H3C15 (IntAct) [PMID 31041561]; H3C2 (IntAct) [PMID 31041561]; H3C3 (IntAct) [PMID 31041561]; H3C4 (IntAct) [PMID 31041561]; H3C6 (IntAct) [PMID 31041561]; H3C7 (IntAct) [PMID 31041561]; H3C8 (IntAct) [PMID 31041561]; H4C1 (IntAct) [PMID 31041561]; H4C11 (IntAct) [PMID 31041561]; H4C12 (IntAct) [PMID 31041561]; H4C13 (IntAct) [PMID 31041561]; H4C14 (IntAct) [PMID 31041561]; H4C15 (IntAct) [PMID 31041561]; H4C16 (IntAct) [PMID 31041561]; H4C2 (IntAct) [PMID 31041561]; H4C3 (IntAct) [PMID 31041561]; H4C4 (IntAct) [PMID 31041561]; H4C5 (IntAct) [PMID 31041561]; H4C6 (IntAct) [PMID 31041561]; H4C8 (IntAct) [PMID 31041561]; H4C9 (IntAct) [PMID 31041561]; HDAC1 (IntAct/BioGRID/HPRD) [PMID 9650586, 10995736, 11022042, 18765668, 21102443, 23752268 and 4 more]; HDAC2 (IntAct/BioGRID/HPRD) [PMID 10766745, 16036112, 17967884, 18212045, 28947780, 31041561 and 1 more]; HDAC3 (BioGRID) [PMID 11022042].
CTBP1 interacts with HDAC4 (BioGRID) [PMID 11022042]; HDAC5 (BioGRID) [PMID 11022042]; HDAC9 (BioGRID/HPRD) [PMID 11022042, 20361981]; HDGF (BioGRID) [PMID 35831314]; HDX (IntAct) [PMID 31041561]; HELZ (IntAct/BioGRID) [PMID 27173435]; HEMGN (IntAct/BioGRID) [PMID 21988832, 24740910]; HERC5 (BioGRID) [PMID 34147029]; HIC1 (IntAct/BioGRID/HPRD) [PMID 12052894, 16762039, 19486893]; HIC2 (IntAct/BioGRID) [PMID 26186194, 28514442, 33961781, 35271311]; HIPK2 (BioGRID) [PMID 36688959]; HLA-A (IntAct) [PMID 31041561]; HLA-C (IntAct) [PMID 31041561]; HM13 (IntAct) [PMID 31041561]; HMGN1 (BioGRID) [PMID 36688959]; HNRNPA0 (IntAct) [PMID 31041561]; HNRNPA1 (IntAct) [PMID 31041561]; HNRNPA2B1 (IntAct) [PMID 31041561]; HNRNPA3 (IntAct/BioGRID) [PMID 31041561, 35831314]; HNRNPC (IntAct) [PMID 31041561]; HNRNPF (IntAct) [PMID 31041561]; HNRNPH2 (IntAct) [PMID 31041561]; HNRNPK (IntAct) [PMID 31041561]; HNRNPL (IntAct/BioGRID) [PMID 28611215, 31041561]; HNRNPM (IntAct) [PMID 31041561].
CTBP1 interacts with HNRNPR (IntAct) [PMID 31041561]; HNRNPU (IntAct) [PMID 31041561]; HNRNPUL1 (IntAct) [PMID 31041561]; HOXB5 (IntAct/BioGRID) [PMID 25416956, 31515488]; HP1BP3 (IntAct) [PMID 31041561]; HSD11B2 (BioGRID) [PMID 12082639, 12878208]; HSD17B12 (IntAct) [PMID 31041561]; HSP90AA1 (IntAct) [PMID 31041561]; HSP90AB1 (IntAct) [PMID 31041561]; HSPA1A (BioGRID) [PMID 35831314]; HSPA1B (BioGRID) [PMID 35831314]; HSPA5 (IntAct) [PMID 31041561]; HSPA7 (BioGRID) [PMID 35831314]; HSPA8 (IntAct) [PMID 31041561]; HSPB1 (IntAct) [PMID 31041561]; HTT (BIND/BioGRID/HPRD) [PMID 11739372]; HYI (BioGRID) [PMID 26344197]; IGF2R (IntAct) [PMID 31041561]; IGFBP1 (IntAct/BioGRID) [PMID 28514442, 33961781]; IGKV4-1 (IntAct) [PMID 31041561]; IKZF1 (IntAct/BioGRID/HPRD) [PMID 10766745, 21900206, 24722188, 25416956, 27107012]; IKZF2 (IntAct/BioGRID) [PMID 24722188]; IKZF3 (HPRD) [PMID 10766745]; IKZF4 (BioGRID) [PMID 12444977]; ILF2 (IntAct) [PMID 31041561].
CTBP1 interacts with ILF3 (IntAct) [PMID 31041561]; IMPDH2 (IntAct) [PMID 31041561]; INA (BioGRID) [PMID 26186194]; IPO9 (BioGRID) [PMID 36688959]; IQGAP1 (IntAct) [PMID 31041561]; ITGA3 (IntAct) [PMID 31041561]; ITGB1 (IntAct) [PMID 31041561]; ITGB4 (IntAct) [PMID 31041561]; ITPR1 (IntAct) [PMID 31041561]; ITPR3 (IntAct) [PMID 31041561]; ITPRID2 (IntAct) [PMID 31041561]; KAT2A (BioGRID) [PMID 16122695]; KAT2B (BIND/BioGRID/HPRD) [PMID 9824164, 15834423, 16122695]; KCNIP3 (BioGRID) [PMID 16787403]; KDF1 (BioGRID) [PMID 32239614]; KDM1A (IntAct/BioGRID) [PMID 16079794, 16140033, 17967884, 20547759, 25228645, 26186194 and 6 more]; KDM2B (IntAct/BioGRID) [PMID 35016035, 36688959]; KLF10 (BioGRID) [PMID 36688959]; KLF12 (IntAct/BioGRID/HPRD) [PMID 11373277, 24722188, 25416956, 27107012, 35140242]; KLF3 (IntAct/BioGRID) [PMID 24722188, 27107012, 35140242]; KLF4 (IntAct/BioGRID) [PMID 19751731, 25228645]; KLF8 (IntAct/BioGRID) [PMID 21416054, 35140242]; KMT2A (BioGRID) [PMID 12829790]; KRT1 (IntAct) [PMID 31041561]; KRT10 (IntAct) [PMID 31041561].
CTBP1 interacts with KRT2 (IntAct) [PMID 31041561]; KRT9 (IntAct) [PMID 31041561]; LACTB (IntAct) [PMID 31041561]; LCOR (IntAct/BioGRID) [PMID 12535528, 20211142, 24722188, 26186194, 27705803, 28514442 and 4 more]; LCORL (IntAct/BioGRID) [PMID 21900206, 24722188, 24981860, 26186194, 28514442, 31041561 and 2 more]; LDB2 (DIP) [PMID 11751867]; LGALS1 (IntAct) [PMID 31041561]; LIMA1 (IntAct) [PMID 31041561]; LIMCH1 (IntAct) [PMID 31041561]; LIMK1 (BioGRID) [PMID 36688959]; LMAN1 (IntAct) [PMID 31041561]; LMAN2 (IntAct) [PMID 31041561]; LMO4 (DIP) [PMID 11751867]; LMO7 (IntAct) [PMID 31041561]; LNX1 (IntAct/BioGRID) [PMID 24722188]; LRCH3 (IntAct) [PMID 31041561]; LRRC59 (IntAct) [PMID 31041561]; LRRFIP1 (IntAct) [PMID 31041561]; LRRFIP2 (IntAct) [PMID 31041561]; LRRK2 (IntAct) [PMID 31046837]; LUZP1 (IntAct) [PMID 31041561]; M6PR (IntAct) [PMID 31041561]; MACF1 (IntAct) [PMID 31041561]; MACROH2A1 (IntAct) [PMID 31041561]; MAGED1 (IntAct) [PMID 31041561].
CTBP1 interacts with MAML1 (BioGRID) [PMID 36688959]; MAML2 (BioGRID) [PMID 27107012]; MAP1A (IntAct) [PMID 31041561]; MAP1B (IntAct) [PMID 31041561]; MAP3K7 (IntAct) [PMID 31041561]; MAP7D1 (IntAct) [PMID 31041561]; MAPK9 (IntAct/BioGRID) [PMID 25416956]; MAPT (BioGRID) [PMID 36634849]; MARCHF10 (IntAct/BioGRID) [PMID 24722188]; MARF1 (IntAct/BioGRID) [PMID 27173435]; MBOAT7 (IntAct) [PMID 31041561]; MCCC1 (BioGRID) [PMID 36688959]; MDC1 (BioGRID) [PMID 36688959]; MDM2 (BioGRID) [PMID 12867035]; MECOM (BIND/IntAct/BioGRID/HPRD) [PMID 11313276, 11568182, 15897867, 23858473, 26186194, 28514442 and 4 more]; MED1 (BioGRID) [PMID 36688959]; MED15 (IntAct) [PMID 35016035]; MED23 (IntAct/BioGRID) [PMID 25281560]; MFN2 (BioGRID) [PMID 36688959]; MGST1 (IntAct) [PMID 31041561]; MKI67 (IntAct) [PMID 31041561]; MKS1 (BioGRID) [PMID 36688959]; MOV10 (IntAct) [PMID 31041561]; MPRIP (IntAct) [PMID 31041561]; MRC2 (IntAct) [PMID 31041561].
CTBP1 interacts with MRE11 (DIP) [PMID 26807646]; MRPS7 (BioGRID) [PMID 33961781]; MTA2 (IntAct) [PMID 31041561]; MTA3 (IntAct) [PMID 31041561]; MTMR7 (BioGRID) [PMID 27432908]; MVP (IntAct) [PMID 31041561]; MYBBP1A (IntAct) [PMID 31041561]; MYC (IntAct/BioGRID) [PMID 21150319, 34147029]; MYCBP (IntAct) [PMID 31041561]; MYH10 (IntAct) [PMID 31041561]; MYH9 (IntAct) [PMID 31041561]; MYL6 (IntAct) [PMID 31041561]; MYLK (IntAct) [PMID 31041561]; MYO18A (IntAct) [PMID 31041561]; MYO1B (IntAct) [PMID 31041561]; MYO1C (IntAct) [PMID 31041561]; MYO1E (IntAct) [PMID 31041561]; MYO5A (IntAct) [PMID 31041561]; MYO5B (IntAct) [PMID 31041561]; MYO6 (IntAct) [PMID 31041561]; MYO9B (IntAct) [PMID 31041561]; MYOF (IntAct) [PMID 31041561]; NCKAP5L (IntAct) [PMID 35016035]; NCKIPSD (IntAct) [PMID 31041561]; NCL (IntAct) [PMID 31041561].